# PMC10489316__F10

Organism: Homo sapiens
Source: Harmonizome dataset PFOCR Pathway Figure Associations 2024
Set type: pathway
Association: protein-pathway associations extracted from figures in published literature
Measurement: association by literature curation

Targets-pathways network (Pathway Figure Optical Character Recognition, )

Genes (64):
- ABL1 (ABL proto-oncogene 1, non-receptor tyrosine kinase)
- ACE (angiotensin I converting enzyme)
- ADAM17 (ADAM metallopeptidase domain 17)
- AKT1 (AKT serine/threonine kinase 1)
- APAF1 (apoptotic peptidase activating factor 1)
- AR (androgen receptor)
- BCL2L1 (BCL2 like 1)
- CASP1 (caspase 1)
- CASP3 (caspase 3)
- CAT (catalase)
- CBR1 (carbonyl reductase 1)
- CCL5 (C-C motif chemokine ligand 5)
- CDC42 (cell division cycle 42)
- CDK2 (cyclin dependent kinase 2)
- CDK6 (cyclin dependent kinase 6)
- CTSB (cathepsin B)
- CTSD (cathepsin D)
- CTSK (cathepsin K)
- CTSL (cathepsin L)
- EGFR (epidermal growth factor receptor)
- ERBB4 (erb-b2 receptor tyrosine kinase 4)
- ESR1 (estrogen receptor 1)
- ESR2 (estrogen receptor 2)
- F2 (coagulation factor II, thrombin)
- FGF1 (fibroblast growth factor 1)
- FGFR1 (fibroblast growth factor receptor 1)
- FGFR2 (fibroblast growth factor receptor 2)
- GSK3B (glycogen synthase kinase 3 beta)
- GSR (glutathione-disulfide reductase)
- GSTO1 (glutathione S-transferase omega 1)
- GSTP1 (glutathione S-transferase pi 1)
- HMOX1 (heme oxygenase 1)
- HSP90AA1 (heat shock protein 90 alpha family class A member 1)
- HSPA8 (heat shock protein family A (Hsp70) member 8)
- IGF1R (insulin like growth factor 1 receptor)
- IL2 (interleukin 2)
- INSR (insulin receptor)
- JAK3 (Janus kinase 3)
- KDR (kinase insert domain receptor)
- LCN2 (lipocalin 2)
- MMP1 (matrix metallopeptidase 1)
- MMP2 (matrix metallopeptidase 2)
- MMP3 (matrix metallopeptidase 3)
- MMP9 (matrix metallopeptidase 9)
- NOS2 (nitric oxide synthase 2)
- NOS3 (nitric oxide synthase 3)
- PARP1 (poly(ADP-ribose) polymerase 1)
- PLAU (plasminogen activator, urokinase)
- PPARA (peroxisome proliferator activated receptor alpha)
- PPARG (peroxisome proliferator activated receptor gamma)
- PTPN11 (protein tyrosine phosphatase non-receptor type 11)
- RAB5A (RAB5A, member RAS oncogene family)
- RAC1 (Rac family small GTPase 1)
- RARA (retinoic acid receptor alpha)
- RHEB (Ras homolog, mTORC1 binding)
- RHOA (ras homolog family member A)
- S100A9 (S100 calcium binding protein A9)
- SELE (selectin E)
- SOD2 (superoxide dismutase 2)
- SRC (SRC proto-oncogene, non-receptor tyrosine kinase)
- STAT1 (signal transducer and activator of transcription 1)
- TGFB2 (transforming growth factor beta 2)
- VDR (vitamin D receptor)
- XIAP (X-linked inhibitor of apoptosis)

Study: PMC10489316
Link: https://pfocr.wikipathways.org/figures/PMC10489316__F10.html
